GO term: response to metal ion
Species: Aspergillus nidulans FGSC A4
Database: Gene Ontology annotations
Description: Any process that results in a change in state or activity of a cell or an organism (in terms of movement, secretion, enzyme production, gene expression, etc.) as a result of a metal ion stimulus.
Identifier: GO:0010038
Synonyms: response to metal
Parent terms: is a response to chemical
Child terms with annotated genes: response to zinc ion (1); response to potassium ion (2); response to cadmium ion (5); response to calcium ion (3); cellular response to metal ion (8); stress response to metal ion (1)
Aspect: biological process
Evidence codes: IEA electronic annotation

Genes annotated directly (2):
- get3: involved in, IEA
- ANIA_08080 (PRX5-like subfamily peroxiredoxin): involved in, IEA

Further genes annotated to more specific terms (11):
- ANIA_11609 (uncharacterized protein)
- ANIA_04905 (protein gstA)
- ANIA_00791 (uncharacterized protein)
- crzA (protein crzA)
- ace1 (protein sltA)
- adB (adenylosuccinate synthase)
- ANIA_10701 (CDP-diacylglycerol-serine O-phosphatidyltransferase)
- sconB
- hmt1 (protein HMT1)
- ANIA_08021 (protein vmaA)
- ANIA_03065 (calmodulin-dependent protein kinase cmkB)
